Structure: neuroblast DPL
Species: Drosophila melanogaster
Database: Alliance of Genome Resources curated wild-type expression
Description: Neuroblast located in the dorsolateral protocerebrum during the larval stage (Pereanu and Hartenstein, 2006).
Identifier: FBbt:00100745
Parent terms: is a protocerebral neuroblast

Genes expressed here (1):
- odd (odd skipped): (embryonic stage 15, in situ reporter) PMID:23749685
